Phenotype: carbonate dehydratase activity
Species: Danio rerio
Database: ZFIN single-gene phenotypes, by affected structure or process
Description: Catalysis of the reaction: hydrogencarbonate + H+ = CO2 + H2O.
Identifier: GO:0004089
Synonyms: carbonic anhydrase activity
Parent terms: is a hydro-lyase activity
Aspect: molecular function

Genes whose perturbation gives this phenotype (2):
- ca2 (carbonic anhydrase 2): (decreased occurrence) WT + MO2-ca2 ZDB-PUB-091120-55
- cahz (carbonic anhydrase): (decreased occurrence) WT + MO1-cahz ZDB-PUB-091120-55
